# ACTN1-AS1

Organism: Homo sapiens
Source: Enrichr library lncHUB lncRNA Co-Expression
Set type: genes whose expression correlates most with the named gene across public RNA-seq samples
Resource: https://amp.pharm.mssm.edu/lnchub/

Genes (100):
ACTA2, ACTN1, ALKBH5, ANAPC15, ANKRD13D, ARMH1, ASB2, ATRIP, ATXN3, AZU1, BAG2, BCL7C, BTG4, CARD19, CARD9, CAVIN3, CCDC107, CHST12, CLEC11A, CNN1, COA8, COMMD4, COPS3, DAPK3, DRG2,
ELANE, FBXL22, FES, FHL3, FLII, FLNA, GID4, HEATR4, HIKESHI, HRCT1, ILK, INAFM1, ITGB1BP2, JPH2, KCNMB1, LENG1, LGALS1, LIN37, LOC102724594, MAPK7, METTL22, MICAL1, MSRB3, MUS81, MYL9,
MYOCD, NAA80, NFE2, NMUR1, NPIPA2, NPIPB12, NPIPB3, NRDE2, NRM, NT5M, P2RX1, P2RY11, PCSK7, PDLIM7, PHKG2, PLEKHO1, PRSS57, PSMC1, PTGES3L, QTGAL, RAB23, RAB44, RASGRP2, RASL12, RASSF1,
RFX8, RPP30, RTRAF, SAC3D1, SELENOM, SIVA1, SLIRP, SPECC1, SPEG, STX8, SYNC, TAF10, TAGLN, TEDC1, TGFB1I1, THOC6, TIMM9, TMEM11, TOP3A, TPM2, TRMT61A, XRCC3, ZNF18, ZNF580, ZYX
